# drug catabolic process (GO:0042737)

Organism: Caenorhabditis elegans
Source: WormEnrichr library GO Biological Process 2018
Set type: genes annotated to a Gene Ontology biological process

Genes (39):
- cyp-23A1 (CYtochrome P450 family)
- cyp-33A1 (CYtochrome P450 family)
- cyp-33B1 (CYtochrome P450 family)
- cyp-33C1 (CYtochrome P450 family)
- cyp-33C11 (CYtochrome P450 family)
- cyp-33C12 (CYtochrome P450 family)
- cyp-33C2 (CYtochrome P450 family)
- cyp-33C3 (CYtochrome P450 family)
- cyp-33C4 (CYtochrome P450 family)
- cyp-33C6 (CYtochrome P450 family)
- cyp-33C7 (CYtochrome P450 family)
- cyp-33C8 (CYtochrome P450 family)
- cyp-33C9 (CYtochrome P450 family)
- cyp-33D1 (CYtochrome P450 family)
- cyp-33D3 (CYtochrome P450 family)
- cyp-33E1 (CYtochrome P450 family)
- cyp-33E2 (CYtochrome P450 family)
- cyp-33E3 (CYtochrome P450 family)
- cyp-34A1 (CYtochrome P450 family)
- cyp-34A10 (CYtochrome P450 family)
- cyp-34A2 (CYtochrome P450 family)
- cyp-34A5 (CYtochrome P450 family)
- cyp-34A6 (CYtochrome P450 family)
- cyp-34A7 (CYtochrome P450 family)
- cyp-34A8 (CYtochrome P450 family)
- cyp-34A9 (CYtochrome P450 family)
- cyp-35A1 (CYtochrome P450 family)
- cyp-35A2 (CYtochrome P450 family)
- cyp-35A3 (CYtochrome P450 family)
- cyp-35A4 (CYtochrome P450 family)
- cyp-35A5 (CYtochrome P450 family)
- cyp-35B1 (CYtochrome P450 family)
- cyp-35B2 (CYtochrome P450 family)
- cyp-35B3 (CYtochrome P450 family)
- cyp-35C1 (CYtochrome P450 family)
- cyp-35D1 (putative cytochrome P450 cyp-35D1)
- cyp-36A1 (putative cytochrome P450 CYP36A1)
- dach-1 (CYtochrome P450 family)
- daf-9 (3-ketosteroid oxygenase;Cytochrome P450)
